Organism: Homo sapiens
Source: Rat Genome Database disease ontology annotations (part 5 of 5)
Evidence codes: HEP high-throughput expression pattern; IAGP association of genotype and phenotype

Genes annotated directly: IAGP from ClinVar, continued:
SCAF1, SCAF11, SCAF4, SCAF8, SCAI, SCAMP1, SCAMP2, SCAMP3, SCAMP4, SCAMP5, SCAND1, SCAND3, SCAP, SCAPER, SCARA3, SCARB2, SCARF1, SCARF2, SCCPDH, SCD, SCD5, SCEL, SCFD1, SCGB1A1, SCGB1D2,
SCGB2A1, SCGB2A2, SCGB3A1, SCGB3A2, SCIN, SCLT1, SCMH1, SCML4, SCN11A, SCN1B, SCN2B, SCN3B, SCN4A, SCN5A, SCN8A, SCNN1A, SCNN1B, SCNN1D, SCO1, SCOC, SCP2, SCPEP1, SCRG1, SCRIB, SCRN1,
SCRN2, SCRN3, SCUBE3, SCYL1, SCYL3, SDAD1, SDC1, SDC2, SDC3, SDC4, SDCBP, SDCCAG8, SDF2, SDF4, SDHAF3, SDHAF4, SDHB, SDHC, SDHD, SDK1, SDK2, SDR39U1, SDR42E1, SDS, SDSL,
SEC11A, SEC13, SEC14L1, SEC14L2, SEC14L4, SEC14L5, SEC16A, SEC22A, SEC23A, SEC23B, SEC23IP, SEC24A, SEC24B, SEC24B-AS1, SEC24C, SEC24D, SEC31A, SEC31B, SEC61A2, SEC61B, SEC62, SEC63, SECISBP2, SECISBP2L, SEH1L,
SEL1L, SEL1L3, SELENBP1, SELENOF, SELENOK, SELENOM, SELENON, SELENOO, SELENOP, SELENOS, SELENOT, SELENOV, SELENOW, SELL, SEM1, SEMA3A, SEMA3B, SEMA3D, SEMA3E, SEMA3F, SEMA3G, SEMA4A, SEMA4B, SEMA4C, SEMA4D,
SEMA4F, SEMA5A, SEMA5B, SEMA6A, SEMA6B, SEMA6C, SEMA6D, SEMA7A, SENP1, SENP2, SENP5, SENP6, SENP7, SEPHS1, SEPTIN11, SEPTIN2, SEPTIN3, SEPTIN6, SEPTIN7, SEPTIN8, SERBP1, SERGEF, SERHL2, SERINC2, SERINC3,
SERINC5, SERPINA1, SERPINA3, SERPINA5, SERPINB1, SERPINB2, SERPINB5, SERPINB6, SERPINB7, SERPINB8, SERPINE1, SERPINF1, SERPINF2, SERPING1, SERPINI2, SERTAD2, SERTAD3, SERTAD4, SESN2, SESTD1, SET, SETBP1, SETD1A, SETD1B, SETD3,
SETD4, SETD5, SETD7, SETDB1, SETX, SEZ6, SEZ6L, SEZ6L2, SF1, SF3A1, SF3A2, SF3A3, SF3B2, SF3B3, SF3B4, SFI1, SFMBT1, SFMBT2, SFPQ, SFRP1, SFRP4, SFSWAP, SFT2D1, SFT2D2, SFTA2,
SFTPA1, SFTPB, SFXN1, SFXN2, SFXN3, SFXN4, SFXN5, SGCB, SGF29, SGK1, SGK2, SGMS1, SGO1, SGO2, SGPL1, SGPP2, SGSM1, SGSM2, SGSM3, SGTA, SGTB, SH2B1, SH2B2, SH2B3, SH2D2A,
SH2D3A, SH2D4A, SH3BGRL, SH3BP1, SH3BP2, SH3BP4, SH3BP5L, SH3D19, SH3GL1, SH3GL3, SH3GLB1, SH3GLB2, SH3KBP1, SH3PXD2A, SH3PXD2B, SH3RF1, SH3RF2, SH3TC1, SH3TC2, SH3YL1, SHARPIN, SHB, SHC1, SHC2, SHCBP1,
SHE, SHFL, SHH, SHISA2, SHISA5, SHISA6, SHISA7, SHISA8, SHISA9, SHKBP1, SHLD1, SHLD2, SHMT1, SHMT2, SHOC1, SHOC2, SHPK, SHPRH, SHQ1, SHROOM1, SHROOM2, SHROOM4, SIAE, SIAH1, SIDT1,
SIDT2, SIGIRR, SIGLEC1, SIGLEC11, SIGLEC14, SIGLEC5, SIGLEC7, SIGLEC8, SIGLEC9, SIGMAR1, SIK1, SIK2, SIK3, SIKE1, SIM2, SIMC1, SIN3A, SIN3B, SIPA1, SIPA1L1, SIPA1L2, SIPA1L3, SIRAL1, SIRAL2, SIRPA,
SIRT1, SIRT2, SIRT3, SIRT4, SIRT5, SIRT6, SIRT7, SIT1, SIVA1, SIX1, SIX3, SIX3-AS1, SKA1, SKA2, SKA3, SKAP1, SKAP2, SKIC2, SKIC3, SKIC8, SKIDA1, SKIL, SKOR1, SKP1, SKP2,
SLAIN1, SLAIN2, SLAMF6, SLAMF7, SLBP, SLC10A3, SLC10A6, SLC11A1, SLC11A2, SLC12A1, SLC12A2, SLC12A4, SLC12A5, SLC12A6, SLC12A7, SLC12A9, SLC13A2, SLC13A3, SLC13A4, SLC13A5, SLC14A1, SLC14A2, SLC15A1, SLC15A2, SLC15A3,
SLC15A4, SLC15A5, SLC16A12, SLC16A14, SLC16A4, SLC16A5, SLC16A7, SLC16A9, SLC17A7, SLC17A9, SLC18B1, SLC19A2, SLC19A3, SLC1A1, SLC1A2, SLC1A3, SLC1A4, SLC1A5, SLC1A6, SLC1A7, SLC20A1, SLC20A1-DT, SLC20A2, SLC22A1, SLC22A13,
SLC22A14, SLC22A15, SLC22A16, SLC22A17, SLC22A23, SLC22A3, SLC22A31, SLC23A1, SLC23A2, SLC23A3, SLC24A1, SLC24A2, SLC24A3, SLC24A4, SLC25A1, SLC25A10, SLC25A12, SLC25A13, SLC25A14, SLC25A15, SLC25A16, SLC25A17, SLC25A19, SLC25A22, SLC25A23,
SLC25A25, SLC25A26, SLC25A27, SLC25A28, SLC25A29, SLC25A3, SLC25A30, SLC25A32, SLC25A33, SLC25A34, SLC25A35, SLC25A36, SLC25A38, SLC25A39, SLC25A40, SLC25A42, SLC25A43, SLC25A51, SLC25A6, SLC26A11, SLC26A2, SLC26A3, SLC26A4, SLC26A5, SLC26A6,
SLC26A7, SLC26A8, SLC26A9, SLC27A1, SLC27A2, SLC27A3, SLC27A4, SLC27A5, SLC27A6, SLC28A1, SLC28A3, SLC29A1, SLC29A2, SLC29A4, SLC2A1-DT, SLC2A10, SLC2A11, SLC2A12, SLC2A13, SLC2A14, SLC2A3, SLC2A4RG, SLC2A5, SLC2A6, SLC2A8,
SLC30A1, SLC30A4, SLC30A5, SLC30A6, SLC30A7, SLC30A8, SLC30A9, SLC31A1, SLC31A2, SLC33A1, SLC33A2, SLC34A2, SLC34A3, SLC35A1, SLC35A2, SLC35A3, SLC35A5, SLC35B1, SLC35B2, SLC35B3, SLC35C1, SLC35D1, SLC35D4, SLC35E1, SLC35E3,
SLC35E4, SLC35F1, SLC35F2, SLC35F5, SLC35F6, SLC35G1, SLC35H1, SLC36A1, SLC37A1, SLC37A2, SLC37A3, SLC37A4, SLC38A1, SLC38A10, SLC38A11, SLC38A12, SLC38A2, SLC38A3, SLC38A4, SLC38A5, SLC38A6, SLC38A7, SLC38A9, SLC39A10, SLC39A11,
SLC39A12, SLC39A13, SLC39A14, SLC39A4, SLC39A6, SLC39A7, SLC39A8, SLC39A9, SLC3A2, SLC40A1, SLC41A1, SLC41A2, SLC41A3, SLC43A1, SLC43A3, SLC44A1, SLC44A2, SLC44A3, SLC44A4, SLC44A5, SLC45A1, SLC45A2, SLC45A3, SLC45A4, SLC46A1,
SLC47A1, SLC47A2, SLC48A1, SLC49A3, SLC49A4, SLC4A11, SLC4A1AP, SLC4A2, SLC4A3, SLC4A4, SLC4A5, SLC4A7, SLC4A8, SLC4A9, SLC50A1, SLC51A, SLC52A1, SLC52A2, SLC5A1, SLC5A11, SLC5A12, SLC5A5, SLC5A6, SLC5A8, SLC60A1,
SLC60A2, SLC61A1, SLC66A1, SLC66A2, SLC66A3, SLC67A1, SLC6A11, SLC6A12, SLC6A13, SLC6A14, SLC6A15, SLC6A16, SLC6A17, SLC6A20, SLC6A3, SLC6A6, SLC6A9, SLC71A1, SLC71A2, SLC75A1, SLC7A2, SLC7A3, SLC7A4, SLC7A5, SLC7A6,
SLC7A6OS, SLC7A7, SLC7A8, SLC7A9, SLC8A1, SLC9A1, SLC9A2, SLC9A3, SLC9A4, SLC9A6, SLC9A7, SLC9A8, SLC9A9, SLC9C2, SLC9D1, SLCO1A2, SLCO2A1, SLCO2B1, SLCO3A1, SLCO4C1, SLCO6A1, SLF2, SLFN12, SLFN13, SLIRP,
SLIRP-OT1, SLIT1, SLIT2, SLIT3, SLITRK2, SLK, SLMAP, SLPI, SLTM, SLU7, SLURP1, SLX4, SLX4IP, SLX9, SMAD1, SMAD2, SMAD3, SMAD4, SMAD5, SMAD6, SMAD9, SMAP1, SMAP2, SMARCA1, SMARCA2,
SMARCA4, SMARCA5, SMARCAD1, SMARCAL1, SMARCB1, SMARCC1, SMARCC2, SMARCD2, SMARCD3, SMARCE1, SMC1A, SMC1B, SMC2, SMC3, SMC5, SMC6, SMCHD1, SMG1, SMG5, SMG6, SMG7, SMG8, SMG9, SMIM1, SMIM11,
SMIM13, SMIM14, SMIM15, SMIM19, SMIM20, SMIM24, SMIM26, SMIM29, SMIM43, SMKR1, SMN1, SMNDC1, SMO, SMOC1, SMOX, SMPD1, SMPD2, SMPD4, SMPDL3A, SMPDL3B, SMPX, SMS, SMTN, SMTNL2, SMU1,
SMUG1, SMURF1, SMURF2, SMYD2, SMYD3, SMYD5, SNAI3-AS1, SNAP23, SNAP25, SNAP25-AS1, SNAP29, SNAP47, SNAPC1, SNAPC2, SNAPC3, SNAPC4, SNCB, SNCG, SND1, SNF8, SNHG1, SNHG10, SNHG12, SNHG14, SNHG15,
SNHG16, SNHG17, SNHG28, SNHG32, SNHG5, SNHG7, SNHG8, SNHG9, SNIP1, SNN, SNORC, SNRK, SNRK-AS1, SNRNP200, SNRNP25, SNRNP27, SNRNP40, SNRNP48, SNRNP70, SNRPA, SNRPA1, SNRPB, SNRPB2, SNRPD1, SNRPD2,
SNRPD3, SNRPE, SNRPF, SNRPG, SNTN, SNU13, SNUPN, SNW1, SNX1, SNX11, SNX12, SNX13, SNX14, SNX16, SNX17, SNX18, SNX19, SNX2, SNX21, SNX22, SNX24, SNX25, SNX27, SNX29, SNX30,
SNX32, SNX33, SNX4, SNX5, SNX6, SNX8, SNX9, SOAT1, SOBP, SOCS4, SOCS5, SOCS6, SOCS7, SOD1, SOD2, SORBS1, SORBS2, SORBS3, SORCS1, SORCS2, SORL1, SORT1, SOS2, SOST, SOSTDC1,
SOX13, SOX2-OT, SOX5, SOX6, SOX9, SP100, SP140, SP140L, SP3, SP4, SPAAR, SPAG17, SPAG4, SPAG5, SPAG6, SPAG7, SPAG9, SPARCL1, SPART, SPATA13, SPATA17, SPATA18, SPATA21, SPATA2L, SPATA33,
SPATA41, SPATA6, SPATA6L, SPATA7, SPATC1L, SPATS1, SPATS2, SPATS2L, SPC24, SPC25, SPCS1, SPCS3, SPDEF, SPDYA, SPDYE3, SPDYE5, SPECC1, SPEF1, SPEF2, SPEG, SPEN, SPG21, SPHK1, SPHK2, SPI1,
SPIB, SPIDR, SPIN1, SPIN3, SPINDOC, SPINK5, SPINT1, SPINT2, SPIRE1, SPIRE2, SPMAP1, SPMIP1, SPMIP5, SPMIP8, SPN, SPNS1, SPNS2, SPNS3, SPOCK1, SPOCK2, SPOCK3, SPON1, SPON2, SPOPL, SPP1,
SPPL2A, SPPL2B, SPPL3, SPRED1, SPRED2, SPRED3, SPRING1, SPRR1B, SPRR3, SPRY1, SPRY4, SPRYD3, SPRYD7, SPSB1, SPSB2, SPTB, SPTBN1, SPTBN2, SPTBN4, SPTBN5, SPTLC1, SPTLC2, SPTSSA, SQLE, SQOR,
SQSTM1, SRA1, SRBD1, SRC, SRCAP, SRCIN1, SRD5A1, SREBF1, SREBF2, SREK1IP1, SRF, SRFBP1, SRGAP1, SRGAP3, SRI, SRL, SRM, SRP14, SRP14-DT, SRP19, SRP54, SRP68, SRP72, SRP9, SRPK1,
SRPK2, SRPK3, SRPRA, SRPRB, SRPX, SRPX2, SRR, SRRD, SRRM1, SRRM2, SRRM2-AS1, SRRT, SRSF11, SRSF3, SRSF4, SRSF5, SRSF6, SRSF7, SRSF8, SRSF9, SS18, SS18L1, SSB, SSBP1, SSBP2,
SSBP3, SSBP4, SSC4D, SSC5D, SSH1, SSH2, SSH3, SSR1, SSR3, SSR4, SSRP1, SST, SSTR1, SSTR3, SSTR5-AS1, SSU72, SSX2IP, ST13, ST14, ST18, ST3GAL1, ST3GAL2, ST3GAL3, ST3GAL4, ST3GAL5,
ST3GAL6, ST6GAL1, ST6GAL2, ST6GALNAC1, ST6GALNAC2, ST6GALNAC3, ST6GALNAC5, ST7L, ST8SIA1, ST8SIA2, ST8SIA4, ST8SIA5, ST8SIA6, STAB1, STAC, STAG1, STAG3, STAG3L5P-PVRIG2P-PILRB, STAM, STAM2, STAMBPL1, STAP2, STARD10, STARD13, STARD3,
STARD4-AS1, STARD5, STARD7, STARD8, STARD9, STAT1, STAT2, STAT3, STAT4, STAT5A, STAT5B, STAT6, STAU1, STAU2, STAU2-AS1, STC1, STC2, STEAP2, STEAP3, STEEP1, STIM2, STING1, STIP1, STK10, STK11,
STK11IP, STK16, STK17B, STK24, STK25, STK3, STK31, STK32A, STK32C, STK35, STK36, STK38, STK38L, STK39, STK4, STK4-DT, STK40, STKLD1, STMN1, STMP1, STN1, STOML1, STON2, STOX1, STOX2,
STPG1, STRA6, STRA8, STRADA, STRADB, STRAP, STRBP, STRIP1, STRIP2, STRN, STRN3, STRN4, STS, STT3A, STT3B, STUB1, STUM, STX10, STX12, STX18, STX18-AS1, STX1A, STX1B, STX2, STX3,
STX6, STX7, STX8, STXBP1, STXBP2, STXBP3, STXBP4, STXBP5, STXBP5L, STXBP6, STYK1, STYX, STYXL1, STYXL2, SUB1, SUCLA2, SUCLG1, SUCLG2, SUDS3, SUGP1, SUGP2, SUGT1, SULF1, SULF2, SULT1A1,
SULT1A2, SULT1C2, SULT1C4, SULT1E1, SULT4A1, SUMF1, SUMF2, SUMO1, SUMO2, SUN1, SUN2, SUN3, SUPT16H, SUPT20H, SUPT3H, SUPT5H, SUPT6H, SUPT7L, SUPV3L1, SURF2, SURF4, SURF6, SUSD2, SUSD3, SUSD4,
SUSD5, SUSD6, SUV39H1, SUZ12, SV2A, SVEP1, SVIL, SVOPL, SWI5, SWSAP1, SWT1, SYAP1, SYBU, SYCE1, SYCE1L, SYCP1, SYCP2, SYCP2L, SYCP3, SYDE1, SYF2, SYK, SYMPK, SYN1, SYN2,
SYN3, SYNCRIP, SYNE2, SYNE3, SYNE4, SYNGAP1, SYNGR1, SYNGR2, SYNGR3, SYNGR4, SYNJ2, SYNPO2, SYNRG, SYPL1, SYPL2, SYT1, SYT11, SYT12, SYT13, SYT17, SYT2, SYT3, SYT6, SYT7, SYT8,
SYTL1, SYTL2, SYTL3, SYTL4, SYTL5, SYVN1, TAB1, TAB3, TAC4, TACC1, TACC2, TACC3, TACO1, TADA1, TADA2A, TADA3, TAF11, TAF12, TAF15, TAF1B, TAF1C, TAF2, TAF3, TAF4, TAF4B,
TAF5, TAF6, TAF8, TAFA2, TAFA5, TAFAZZIN, TAGLN2, TAMALIN, TAMM41, TANC1, TANC2, TANGO6, TANK, TAOK1, TAOK2, TAOK3, TAP2, TAPBP, TAPBPL, TAPT1-AS1, TARBP1, TARBP2, TARDBP, TARS1, TARS2,
TARS3, TAS1R1, TASOR, TASOR2, TASP1, TATDN1, TATDN3, TAX1BP1, TBC1D1, TBC1D10A, TBC1D10C, TBC1D12, TBC1D13, TBC1D14, TBC1D15, TBC1D16, TBC1D17, TBC1D19, TBC1D2, TBC1D20, TBC1D22A, TBC1D22B, TBC1D23, TBC1D24, TBC1D25,
TBC1D2B, TBC1D30, TBC1D31, TBC1D32, TBC1D4, TBC1D5, TBC1D8, TBC1D9B, TBCB, TBCCD1, TBCD, TBCE, TBK1, TBKBP1, TBL1X, TBL1XR1, TBL2, TBL3, TBP, TBX1, TBX15, TBX18, TBX19, TBX2, TBX20,
TBX6, TBXAS1, TC2N, TCAF2, TCAIM, TCEA2, TCEA3, TCEAL1, TCEAL3, TCEAL4, TCEAL8, TCEAL9, TCEANC2, TCERG1, TCF12, TCF20, TCF25, TCF3, TCF4, TCF7, TCF7L1, TCF7L2, TCFL5, TCHP, TCIRG1,
TCL1B, TCN2, TCOF1, TCP1, TCP11, TCP11L2, TCTA, TCTN2, TDP1, TDP2, TDRD10, TDRD12, TDRD5, TDRD7, TDRD9, TDRKH, TEAD1, TEAD2, TEAD3, TEAD4, TEC, TECPR1, TECPR2, TECR, TEDC1,
TEF, TEFM, TEK, TEKT1, TEKT2, TEKT5, TELO2, TENM1, TENM2, TENM3, TENM4, TENT2, TENT4A, TENT4B, TENT5A, TENT5B, TENT5C, TEP1, TERF1, TERT, TES, TESK1, TESK2, TESMIN, TESPA1,
TET1, TET3, TEX10, TEX101, TEX11, TEX12, TEX14, TEX2, TEX22, TEX26, TEX261, TEX29, TEX30, TEX35, TEX9, TF, TFAM, TFAP2C, TFAP2E, TFAP4, TFB2M, TFCP2, TFCP2L1, TFDP1, TFDP2,
TFE3, TFEB, TFIP11, TFR2, TFRC, TGDS, TGFA, TGFB1, TGFB1I1, TGFB2, TGFBI, TGFBR3, TGFBR3L, TGFBRAP1, TGIF1, TGM1, TGM2, TGM3, TGM7, TGOLN2, TGS1, THAP12, THAP2, THAP4, THAP5,
THAP6, THBS1, THBS4, THEM4, THEM5, THEMIS, THEMIS2, THG1L, THNSL2, THOC1, THOC2, THOC5, THOC6, THOP1, THRA, THRAP3, THRB, THSD1, THSD4, THSD7A, THSD7B, THTPA, THUMPD2, THUMPD3, THY1,
TIA1, TIAL1, TIAM1, TIAM2, TICRR, TIE1, TIFA, TIGAR, TIGD6, TIGIT, TIMELESS, TIMM10B, TIMM13, TIMM17A, TIMM17B, TIMM22, TIMM44, TIMM8B, TIMM9, TIMMDC1, TIMP2, TINAGL1, TINCR, TIPARP, TIPE1,
TIPIN, TIPRL, TJAP1, TJP1, TJP2, TJP3, TK2, TKFC, TKT, TKTL1, TLCD2, TLCD3A, TLCD4, TLDC2, TLE1, TLE2, TLE3, TLE4, TLE5, TLE6, TLK1, TLK2, TLL1, TLN1, TLN2,
TLR4, TLR5, TLR6, TLR8-AS1, TM2D1, TM2D2, TM4SF1, TM4SF4, TM6SF2, TM7SF2, TM7SF3, TM9SF2, TM9SF3, TM9SF4, TMA16, TMBIM4, TMBIM6, TMC1, TMC2, TMC4, TMC6, TMC7, TMC8, TMCC1, TMCC2,
TMCO1, TMCO4, TMCO6, TMED1, TMED10, TMED5, TMED6, TMED8, TMED9, TMEM100, TMEM101, TMEM105, TMEM106A, TMEM106B, TMEM106C, TMEM108, TMEM117, TMEM119, TMEM120A, TMEM120B, TMEM121, TMEM123, TMEM125, TMEM126A, TMEM126B,
TMEM127, TMEM129, TMEM130, TMEM131, TMEM131L, TMEM132A, TMEM132B, TMEM132C, TMEM132D, TMEM134, TMEM135, TMEM138, TMEM139, TMEM141, TMEM143, TMEM144, TMEM14A, TMEM14B, TMEM14C, TMEM150A, TMEM161A, TMEM161B-DT, TMEM164, TMEM165, TMEM167B,
TMEM168, TMEM171, TMEM175, TMEM176A, TMEM176B, TMEM177, TMEM18, TMEM181, TMEM182, TMEM184A, TMEM184B, TMEM184C, TMEM190, TMEM191B, TMEM191C, TMEM200B, TMEM201, TMEM208, TMEM209, TMEM214, TMEM216, TMEM218, TMEM219, TMEM220, TMEM220-AS1,
TMEM221, TMEM222, TMEM230, TMEM231, TMEM235, TMEM238, TMEM242, TMEM243, TMEM245, TMEM248, TMEM25, TMEM254, TMEM254-AS1, TMEM255B, TMEM259, TMEM260, TMEM265, TMEM266, TMEM268, TMEM269, TMEM273, TMEM278, TMEM31, TMEM33, TMEM35B,
TMEM37, TMEM38A, TMEM38B, TMEM39A, TMEM39B, TMEM40, TMEM41B, TMEM43, TMEM44, TMEM45A, TMEM45B, TMEM50A, TMEM50B, TMEM51, TMEM52, TMEM52B, TMEM53, TMEM54, TMEM59, TMEM59L, TMEM62, TMEM63A, TMEM63B, TMEM63C, TMEM65,
TMEM68, TMEM69, TMEM70, TMEM71, TMEM74, TMEM87B, TMEM89, TMEM8B, TMEM9, TMEM91, TMEM92, TMEM94, TMEM98, TMEM9B, TMEM9B-AS1, TMF1, TMOD1, TMOD3, TMOD4, TMPO, TMPRSS11D, TMPRSS15, TMPRSS2, TMPRSS3, TMPRSS4,
TMPRSS5, TMPRSS9, TMSB10, TMSB4X, TMT1A, TMTC1, TMTC2, TMTC3, TMUB2, TMX1, TMX3, TMX4, TNC, TNF, TNFAIP1, TNFAIP2, TNFAIP6, TNFAIP8, TNFRSF10A, TNFRSF10B, TNFRSF10D, TNFRSF11A, TNFRSF11B, TNFRSF12A, TNFRSF14-AS1,
TNFRSF19, TNFRSF1A, TNFRSF1B, TNFRSF25, TNFRSF4, TNFRSF8, TNFRSF9, TNFSF10, TNFSF13B, TNFSF14, TNIK, TNIP1, TNIP2, TNK1, TNK2, TNKS, TNKS2, TNNC2, TNNI1, TNNI2, TNNT2, TNNT3, TNPO1, TNPO2, TNPO3,
TNR, TNRC18, TNRC6A, TNRC6B, TNRC6C, TNS1, TNS3, TNS4, TOB2, TOE1, TOGARAM2, TOLLIP, TOM1, TOM1L1, TOM1L2, TOMM20L, TOMM40, TOMM40L, TOMM5, TOMM6, TOMM7, TOMM70, TONSL, TOP1, TOP1MT,
TOP2A, TOP2B, TOP3A, TOP3B, TOP6BL, TOPBP1, TOR1A, TOR1AIP1, TOR1AIP2, TOR2A, TOR3A, TOX, TOX3, TOX4, TP53AIP1, TP53BP1, TP53I11, TP53INP2, TP53TG1, TP53TG3D, TP63, TP73, TPBG, TPCN1, TPCN2,
TPD52L1, TPD52L2, TPGS2, TPH1, TPK1, TPM1, TPM2, TPM3, TPM4, TPMT, TPO, TPP1, TPP2, TPPP, TPPP3, TPRA1, TPRG1L, TPRKB, TPRN, TPST1, TPST2, TPT1, TPT1-AS1, TPTE, TPTE2,
TPX2, TRA2B, TRABD, TRABD2A, TRABD2B, TRADD, TRAF1, TRAF2, TRAF3, TRAF3IP3, TRAF4, TRAF5, TRAF6, TRAF7, TRAFD1, TRAIP, TRAK1, TRAK2, TRAM1, TRAM2, TRANK1, TRAP1, TRAPPC1, TRAPPC10, TRAPPC12,
TRAPPC13, TRAPPC14, TRAPPC2L, TRAPPC3, TRAPPC4, TRAPPC6A, TRAPPC6B, TRAPPC8, TRDMT1, TRDN, TREM1, TRERF1, TREX2, TRHDE, TRIAP1, TRIB1, TRIL, TRIM11, TRIM14, TRIM15, TRIM16, TRIM17, TRIM21, TRIM22, TRIM23,
TRIM24, TRIM25, TRIM26, TRIM27, TRIM29, TRIM3, TRIM31, TRIM33, TRIM36, TRIM37, TRIM38, TRIM39, TRIM4, TRIM41, TRIM42, TRIM45, TRIM46, TRIM52, TRIM55, TRIM58, TRIM61, TRIM65, TRIM66, TRIM67, TRIM68,
TRIM69, TRIM8, TRIM9, TRIO, TRIOBP, TRIP10, TRIP11, TRIP12, TRIP13, TRIP4, TRIP6, TRIQK, TRIR, TRIT1, TRMO, TRMT1, TRMT10A, TRMT10B, TRMT10C, TRMT112, TRMT13, TRMT1L, TRMT2A, TRMT2B, TRMT44,
TRMT5, TRMT6, TRMT61B, TRMT9B, TRNAU1AP, TRO, TROAP, TRPC4AP, TRPM2, TRPM3, TRPM4, TRPM5, TRPM7, TRPM8, TRPS1, TRPT1, TRPV1, TRPV2, TRPV3, TRPV6, TRRAP, TRUB1, TSACC, TSC1, TSC22D1,
TSC22D2, TSC22D3, TSEN15, TSEN2, TSEN34, TSEN54, TSG101, TSGA10, TSHZ1, TSHZ2, TSKS, TSLIG1, TSLIG2, TSLIG3A, TSNARE1, TSNAXIP1, TSPAN10, TSPAN11, TSPAN12, TSPAN13, TSPAN14, TSPAN15, TSPAN17, TSPAN18, TSPAN2,
TSPAN3, TSPAN31, TSPAN32, TSPAN33, TSPAN4, TSPAN5, TSPAN6, TSPAN7, TSPAN8, TSPAN9, TSPOAP1, TSPYL2, TSR1, TSR2, TSR3, TSSC4, TSSK3, TSSK4, TST, TSTD2, TTBK2, TTC1, TTC12, TTC13, TTC16,
TTC17, TTC19, TTC21A, TTC21B, TTC22, TTC23, TTC23L, TTC24, TTC27, TTC28, TTC28-AS1, TTC29, TTC3, TTC31, TTC32, TTC38, TTC39A, TTC39B, TTC39C, TTC7A, TTC7B, TTC8, TTC9, TTF2, TTI1,
TTI2, TTK, TTL, TTLL10, TTLL11, TTLL12, TTLL4, TTLL5, TTLL9, TTPA, TTPAL, TTYH1, TUBA1B, TUBA1C, TUBA4B, TUBAL3, TUBB1, TUBB2A, TUBB2B, TUBB4A, TUBB4B, TUBB6, TUBD1, TUBE1, TUBG1,
TUBG2, TUBGCP2, TUBGCP3, TUBGCP5, TUFT1, TULP3, TULP4, TUNAR, TUSC2, TUT1, TUT4, TUT7, TVP23A, TVP23B, TWF2, TWIST1, TXLNA, TXLNG, TXN, TXN2, TXNDC11, TXNDC12, TXNDC15, TXNDC16, TXNDC17,
TXNL1, TXNL4A, TXNL4B, TXNRD1, TXNRD3, TYK2, TYRO3, TYROBP, TYW1, U2AF1L4, U2AF2, U2SURP, UACA, UAP1, UAP1L1, UBA2, UBA3, UBA52, UBA6, UBA7, UBAC1, UBAC2, UBALD1, UBALD2, UBAP1,
UBAP1L, UBAP2, UBAP2L, UBASH3B, UBB, UBC, UBE2C, UBE2D1, UBE2D2, UBE2D3, UBE2D4, UBE2E1, UBE2G1, UBE2H, UBE2I, UBE2J1, UBE2J2, UBE2K, UBE2L3, UBE2L6, UBE2M, UBE2N, UBE2O, UBE2Q1, UBE2Q2,
UBE2R2, UBE2S, UBE2T, UBE2U, UBE2V2, UBE2Z, UBE3B, UBE3C, UBE3D, UBE4A, UBE4B, UBFD1, UBL5, UBL7, UBL7-DT, UBLCP1, UBN1, UBN2, UBQLN1, UBQLN4, UBR1, UBR2, UBR3, UBR5, UBR7,
UBTD2, UBTF, UBXN1, UBXN11, UBXN2B, UBXN4, UBXN6, UBXN7, UCHL1, UCHL3, UCHL5, UCK2, UCKL1, UCP2, UEVLD, UFC1, UFD1, UFL1, UFM1, UGCG, UGDH, UGGT1, UGGT2, UGP2, UGT2B17,
UGT2B7, UGT3A1, UHMK1, UHRF1, UIMC1, ULBP1, ULK1, ULK2, ULK3, ULK4, UMODL1, UMPS, UNC119, UNC13A, UNC13B, UNC13C, UNC13D, UNC45A, UNC50, UNC5A, UNC5B, UNC5C, UNC5CL, UNC79, UNC80,
UNC93A, UNC93B1, UNG, UNK, UNKL, UPF1, UPF2, UPF3A, UPF3B, UPK1A, UPK1B, UPK3A, UPK3B, UPP1, UQCC4, UQCC5, UQCR10, UQCR11, UQCRC1, UQCRC2, UQCRH, UQCRQ, URB1, URB2, URGCP,
URI1, URM1, UROD, USB1, USE1, USF1, USF2, USF3, USH2A, USO1, USP1, USP10, USP11, USP13, USP14, USP15, USP16, USP19, USP2, USP20, USP22, USP24, USP25, USP27X-DT, USP28,
USP3, USP30, USP31, USP32, USP33, USP34, USP35, USP36, USP37, USP38, USP4, USP40, USP42, USP45, USP46, USP47, USP48, USP5, USP50, USP53, USP54, USP6, USP6NL, USP7, USP8,
USP9X, USPL1, UTP11, UTP15, UTP18, UTP20, UTP23, UTP25, UTRN, UTS2, UTS2B, UVRAG, UVSSA, UXS1, UXT, VAC14, VAMP2, VAMP3, VAMP4, VAMP8, VANGL1, VANGL2, VAPA, VAPB, VARS1,
VARS2, VASH1, VASH2, VASP, VAT1, VAV1, VAV2, VAV3, VBP1, VCAN, VCF1, VCL, VCP, VCPIP1, VDAC1, VDAC2, VDAC3, VDR, VEGFA, VEGFB, VEGFC, VEPH1, VEZF1, VEZT, VGLL1,
VHRT, VIL1, VILL, VIM, VIPAS39, VIPR2, VIRMA, VMAC, VNN1, VOPP1, VPREB3, VPS11, VPS13A, VPS13D, VPS16, VPS25, VPS26A, VPS26B, VPS26C, VPS28, VPS29, VPS33B, VPS35, VPS35L, VPS36,
VPS37A, VPS37B, VPS37C, VPS37D, VPS39, VPS41, VPS4A, VPS50, VPS51, VPS52, VPS53, VPS54, VPS72, VPS8, VPS9D1, VRK1, VRK2, VRK3, VSIG1, VSIG10, VSIG10L, VSIG2, VSIG4, VSIG8, VSTM1,
VSTM2B, VSTM2L, VSTM4, VTA1, VTCN1, VTI1A, VWA1, VWA2, VWA3A, VWA3B, VWA5A, VWA5B1, VWA5B2, VWA7, VWA8, VWCE, VWDE, VXN, WAC, WAC-AS1, WAPL, WARS1, WAS, WASF1, WASF3,
WASHC1, WASHC2C, WASHC3, WASHC4, WASL, WBP11, WBP1L, WBP2, WBP2NL, WBP4, WDFY1, WDFY2, WDFY3, WDFY4, WDHD1, WDR1, WDR12, WDR13, WDR18, WDR19, WDR20, WDR25, WDR26, WDR27, WDR3,
WDR31, WDR33, WDR35, WDR37, WDR4, WDR41, WDR43, WDR44, WDR45, WDR45B, WDR46, WDR47, WDR48, WDR5, WDR53, WDR54, WDR55, WDR59, WDR6, WDR62, WDR7, WDR70, WDR72, WDR74, WDR75,
WDR76, WDR77, WDR81, WDR82, WDR86, WDR87, WDR89, WDR90, WDR91, WDR93, WDR97, WDSUB1, WDTC1, WEE1, WFDC11, WFDC2, WFDC3, WFDC8, WFIKKN2, WHAMM, WHR1, WIPF1, WIPF2, WIPI2, WIZ,
WNK1, WNK2, WNK3, WNT16, WNT3A, WNT4, WNT7A, WNT7B, WNT8B, WNT9A, WRAP53, WRAP73, WSB1, WSB2, WSCD1, WSCD2, WT1, WWC1, WWC2, WWC3, WWOX, WWP1, WWP2, WWTR1, XAB2,
XAF1, XBP1, XDH, XG, XIAP, XIRP2, XKR4, XKR5, XKR9, XPA, XPNPEP1, XPNPEP3, XPO1, XPO4, XPO5, XPO6, XPO7, XPOT, XPR1, XRCC1, XRCC2, XRCC5, XRCC6, XRN1, XRN2,
XRRA1, XXYLT1, XYLB, XYLT1, XYLT2, YAE1, YAP1, YARS1, YBEY, YBX1, YBX2, YBX3, YDJC, YEATS2, YEATS4, YES1, YIF1A, YIF1B, YIPF1, YIPF2, YIPF3, YIPF4, YIPF5, YIPF6, YJU2,
YJU2B, YKT6, YLPM1, YME1L1, YPEL1, YPEL2, YPEL3, YPEL5, YTHDC1, YTHDC2, YTHDF2, YTHDF3, YWHAB, YWHAE, YWHAG, YWHAH, YWHAH-AS1, YWHAQ, YY1AP1, ZACN, ZAN, ZBED11, ZBED5, ZBED5-AS1, ZBED8L,
ZBP1, ZBTB10, ZBTB11, ZBTB14, ZBTB16, ZBTB18, ZBTB2, ZBTB20, ZBTB21, ZBTB25, ZBTB26, ZBTB32, ZBTB39, ZBTB4, ZBTB40, ZBTB41, ZBTB43, ZBTB44, ZBTB45, ZBTB46, ZBTB47, ZBTB48, ZBTB49, ZBTB5, ZBTB6,
ZBTB7B, ZBTB7C, ZBTB8A, ZBTB9, ZC2HC1C, ZC3H10, ZC3H12A, ZC3H12B, ZC3H12C, ZC3H13, ZC3H14, ZC3H15, ZC3H18, ZC3H3, ZC3H6, ZC3H7A, ZC3H7B, ZC3HAV1, ZC3HAV1L, ZC3HC1, ZCCHC10, ZCCHC14, ZCCHC2, ZCCHC24, ZCCHC4,
ZCCHC7, ZCCHC8, ZCRB1, ZCWPW1, ZCWPW2, ZDBF2, ZDHHC1, ZDHHC11, ZDHHC12, ZDHHC13, ZDHHC15, ZDHHC16, ZDHHC18, ZDHHC19, ZDHHC2, ZDHHC20, ZDHHC21, ZDHHC22, ZDHHC23, ZDHHC24, ZDHHC3, ZDHHC4, ZDHHC5, ZDHHC6, ZDHHC7,
ZDHHC8, ZDHHC9, ZER1, ZFAND1, ZFAND2B, ZFAND3, ZFAND4, ZFAND5, ZFAND6, ZFAT, ZFC3H1, ZFHX3, ZFHX4, ZFP14, ZFP28, ZFP30, ZFP36L1, ZFP41, ZFP42, ZFP57, ZFP64, ZFP69, ZFP69B, ZFP90, ZFPM1,
ZFPM2, ZFR, ZFR2, ZFX, ZFYVE1, ZFYVE16, ZFYVE19, ZFYVE21, ZFYVE28, ZFYVE9, ZGRF1, ZHX2, ZHX3, ZIC4, ZIK1, ZKSCAN2, ZKSCAN3, ZKSCAN4, ZKSCAN5, ZKSCAN8, ZMAT1, ZMAT2, ZMAT3, ZMAT5, ZMIZ1,
ZMIZ2, ZMPSTE24, ZMYM2, ZMYM4, ZMYM6, ZMYND10, ZMYND11, ZMYND12, ZMYND15, ZMYND19, ZMYND8, ZNF10, ZNF100, ZNF101, ZNF106, ZNF107, ZNF114, ZNF12, ZNF121, ZNF124, ZNF133, ZNF134, ZNF136, ZNF14, ZNF142,
ZNF143, ZNF148, ZNF155, ZNF160, ZNF169, ZNF174, ZNF18, ZNF180, ZNF182, ZNF185, ZNF189, ZNF19, ZNF195, ZNF2, ZNF200, ZNF202, ZNF205, ZNF205-AS1, ZNF207, ZNF212, ZNF213, ZNF214, ZNF219, ZNF22, ZNF221,
ZNF223, ZNF224, ZNF225, ZNF226, ZNF227, ZNF229, ZNF23, ZNF230, ZNF232, ZNF234, ZNF235, ZNF236, ZNF236-DT, ZNF24, ZNF250, ZNF251, ZNF254, ZNF256, ZNF257, ZNF260, ZNF263, ZNF264, ZNF266, ZNF268, ZNF275,
ZNF276, ZNF280C, ZNF280D, ZNF282, ZNF283, ZNF285, ZNF292, ZNF295-AS1, ZNF3, ZNF30, ZNF304, ZNF311, ZNF316, ZNF317, ZNF318, ZNF320, ZNF324, ZNF324B, ZNF326, ZNF329, ZNF331, ZNF333, ZNF334, ZNF335, ZNF337,
ZNF33A, ZNF33B, ZNF341, ZNF343, ZNF345, ZNF346, ZNF347, ZNF354B, ZNF362, ZNF366, ZNF37A, ZNF383, ZNF384, ZNF385C, ZNF385D, ZNF395, ZNF396, ZNF397, ZNF398, ZNF407-AS1, ZNF408, ZNF410, ZNF414, ZNF415, ZNF416,
ZNF417, ZNF418, ZNF419, ZNF425, ZNF426, ZNF428, ZNF429, ZNF43, ZNF430, ZNF431, ZNF436, ZNF439, ZNF440, ZNF441, ZNF442, ZNF443, ZNF444, ZNF445, ZNF446, ZNF449, ZNF454, ZNF462, ZNF467, ZNF468, ZNF470,
ZNF473, ZNF484, ZNF486, ZNF490, ZNF491, ZNF492, ZNF493, ZNF496, ZNF497, ZNF500, ZNF503, ZNF503-AS2, ZNF506, ZNF512, ZNF512B, ZNF514, ZNF516, ZNF518A, ZNF519, ZNF521, ZNF525, ZNF527, ZNF528, ZNF529, ZNF532,
ZNF540, ZNF541, ZNF543, ZNF544, ZNF546, ZNF547, ZNF549, ZNF550, ZNF551, ZNF552, ZNF554, ZNF557, ZNF558, ZNF559-ZNF177, ZNF561, ZNF561-AS1, ZNF562, ZNF566, ZNF567, ZNF568, ZNF569, ZNF57, ZNF571-AS1, ZNF572, ZNF573,
ZNF575, ZNF576, ZNF577, ZNF578, ZNF579, ZNF582-DT, ZNF583, ZNF584, ZNF585A, ZNF586, ZNF587, ZNF587B, ZNF589, ZNF592, ZNF596, ZNF597, ZNF598, ZNF599, ZNF600, ZNF606, ZNF607, ZNF608, ZNF609, ZNF610, ZNF611,
ZNF615, ZNF616, ZNF618, ZNF619, ZNF620, ZNF621, ZNF622, ZNF623, ZNF624, ZNF626, ZNF627, ZNF628, ZNF629, ZNF638, ZNF639, ZNF641, ZNF644, ZNF646, ZNF652, ZNF653, ZNF655, ZNF658, ZNF662, ZNF672, ZNF674,
ZNF674-AS1, ZNF675, ZNF676, ZNF681, ZNF687, ZNF69, ZNF692, ZNF696, ZNF697, ZNF7, ZNF70, ZNF701, ZNF704, ZNF706, ZNF707, ZNF708, ZNF709, ZNF711, ZNF713, ZNF714, ZNF716, ZNF718, ZNF721, ZNF729, ZNF732,
ZNF736, ZNF737, ZNF738, ZNF74, ZNF740, ZNF75A, ZNF75D, ZNF76, ZNF766, ZNF770, ZNF771, ZNF772, ZNF776, ZNF778, ZNF780A, ZNF780B, ZNF782, ZNF783, ZNF785, ZNF787, ZNF789, ZNF79, ZNF790-AS1, ZNF793, ZNF814,
ZNF821, ZNF823, ZNF827, ZNF831, ZNF835, ZNF836, ZNF839, ZNF841, ZNF844, ZNF846, ZNF85, ZNF850, ZNF853, ZNF862, ZNF875, ZNF879, ZNF883, ZNF891, ZNF92, ZNF99, ZNFX1, ZNG1A, ZNG1B, ZNHIT1, ZNHIT3,
ZNHIT6, ZNRD2, ZNRF1, ZNRF2, ZNRF3, ZP3, ZPR1, ZRANB3, ZRSR2, ZSCAN12, ZSCAN18, ZSCAN20, ZSCAN21, ZSCAN25, ZSCAN31, ZSCAN32, ZSCAN5A, ZSWIM1, ZSWIM4, ZSWIM5, ZSWIM7, ZSWIM8, ZUP1, ZW10, ZWILCH,
ZWINT, ZXDC, ZYG11A, ZYG11B, ZZEF1, ZZZ3

Disease: ovarian serous cystadenocarcinoma
An ovary serous adenocarcinoma that has material basis in glandular epithelium, in which cystic accumulations of retained secretions are formed.
Identifier: DOID:5746
Parent terms: is a ovarian cystadenocarcinoma; is a ovary serous adenocarcinoma; is a Serous Cystadenoma
